Therapeutic Target Database, clinical trial target

Drugs by highest clinical status
Phase 2: F-16-IL-2 fusion protein (modulator)
Phase 1/2: F-16-131I
Phase 1: 8H9
Terminated: 131I-81C6

Function: Promotes neurite outgrowth from cortical neurons grown on a monolayer of astrocytes. Ligand for integrins alpha-8/beta-1, alpha-9/beta-1, alpha-V/beta-3 and alpha-V/beta-6. In tumors, stimulates angiogenesis by elongation, migration and sprouting of endothelial cells. Extracellular matrix protein implicated in guidance of migrating neurons as well as axons during development, synaptic plasticity as well as neuronal regeneration.
Synonyms: Tenascin-C; TN-C; TN; Neuronectin; Myotendinous antigen; Miotendinous antigen; JI; Hexabrachion; HXB; Glioma-associated-extracellular matrix antigen; GP 150-225; GMEM; Cytotactin
Gene: TNC
Target: Tenascin (TNC)
